Compound: PD228740
Species: Homo sapiens
Database: Probes & Drugs

Targets (4):
- FFP: biochemical pActivity 4.4
- MAPT (microtubule associated protein tau): biochemical pActivity 4.9
- FBXO3 (F-box protein 3): biochemical pActivity 4.75
- ALDH1A1 (aldehyde dehydrogenase 1 family member A1): biochemical pActivity 4.85
